Organism: Homo sapiens
Source: Harmonizome dataset PFOCR Pathway Figure Associations 2024
Set type: pathway
Association: protein-pathway associations extracted from figures in published literature
Measurement: association by literature curation

Genes (64):
ANAPC7, ATAD2, AURKB, BIRC5, BLM, BMP7, CAPN1, CCNA2, CCNB2, CCND1, CCNE2, CDC20, CDC25C, CDCA8, CDK2, CDT1, CEBPZ, CENPA, CHEK2, COL3A1, COPS5, CYCS, DOK2, E2F1, EIF2S2,
ELMO1, FABP4, FBXO5, FOXM1, HCK, IFI16, KCNK15, KIF23, KPNA2, MAPRE1, MCM2, MCM4, MYBL2, NBN, NCOA3, NEFL, NME1, PAG1, PARD6B, PDGFRB, PLEKHM1, POLR1C, PPP1CB, PRC1, PRKDC,
PRKRA, PTK2, PTPN1, PTPN2, PTTG1, RRM2B, SRC, TERF1, TINAG, TP53RK, VIM, YWHAZ, ZHX1, ZHX2

Gene set: PMC3197649__F3
Patient-Specific Data Fusion Defines Prognostic Cancer Subtypes (Pathway Figure Optical Character Recognition, )
Study: PMC3197649
Link: https://pfocr.wikipathways.org/figures/PMC3197649__F3.html
